Kinase: OBSCN (obscurin, cytoskeletal calmodulin and titin-interacting RhoGEF)
Species: Homo sapiens
Database: KEA3, STRING.bind library
Content: physical partners from STRING

Interacting proteins (98):
A1BG-AS1 ACTN1 ACTN2 ACTN3 ACTN4 AIF1 AIF1L CABP1 CABP2 CABP4 CABP5 CABP7 CALB1 CALB2 CALM1 CALM2 CALM3 CALML3 CALML4 CALML5 CALML6 CALN1 CETN1 CETN2 CETN3
CHP1 CHP2 CIB1 CIB2 CIB3 CIB4 CLXN DMD DRC8 DRP2 DYTN EFCAB11 EFCAB13 EFCAB3 EFCAB6 EFCAB7 EFCAB9 EHBP1 EHBP1L1 GUCA1A GUCA1B GUCA1C HPCA HPCAL1 HPCAL4
KCNIP1 KCNIP2 KCNIP3 KCNIP4 MAPK1 MAPK11 MAPK12 MAPK13 MAPK14 MAPK15 MAPK3 MAPK4 MAPK6 MAPK7 MYL1 MYL10 MYL11 MYL12A MYL12B MYL2 MYL3 MYL4 MYL5 MYL6 MYL6B
MYL7 MYL9 NCALD NCS1 OCM OCM2 PALLD PPP3R1 PPP3R2 PTK7 PVALB RCVRN RHBDL3 SCGN SPATA21 SPEG TESC TNNC1 TNNC2 TTN USP32 UTRN VSNL1
